# GO0003676 nucleic acid binding

Organism: Homo sapiens
Source: miEAA, miRWalk GO mature

microRNAs (135):
hsa-let-7a-5p hsa-let-7b-5p hsa-let-7c-5p hsa-let-7d-5p hsa-let-7e-5p hsa-let-7f-5p hsa-miR-1-3p hsa-miR-100-5p hsa-miR-101-3p hsa-miR-103a-3p hsa-miR-106b-3p hsa-miR-106b-5p hsa-miR-107 hsa-miR-10a-5p hsa-miR-10b-5p hsa-miR-1180-3p hsa-miR-122-5p hsa-miR-1226-3p hsa-miR-1229-3p hsa-miR-124-3p hsa-miR-125a-5p hsa-miR-125b-5p hsa-miR-1260b hsa-miR-128-3p hsa-miR-129-5p
hsa-miR-1301-3p hsa-miR-130b-3p hsa-miR-130b-5p hsa-miR-142-3p hsa-miR-148a-3p hsa-miR-148b-3p hsa-miR-149-5p hsa-miR-151a-5p hsa-miR-155-5p hsa-miR-15a-3p hsa-miR-15b-5p hsa-miR-16-5p hsa-miR-17-3p hsa-miR-17-5p hsa-miR-181a-5p hsa-miR-181b-5p hsa-miR-183-5p hsa-miR-186-5p hsa-miR-18a-3p hsa-miR-18a-5p hsa-miR-18b-5p hsa-miR-1914-3p hsa-miR-192-5p hsa-miR-193a-5p hsa-miR-193b-3p
hsa-miR-193b-5p hsa-miR-196a-5p hsa-miR-197-3p hsa-miR-19a-3p hsa-miR-19b-3p hsa-miR-200c-3p hsa-miR-20a-5p hsa-miR-21-5p hsa-miR-215-5p hsa-miR-218-5p hsa-miR-221-3p hsa-miR-222-3p hsa-miR-23b-3p hsa-miR-24-3p hsa-miR-25-3p hsa-miR-26a-5p hsa-miR-26b-5p hsa-miR-27a-3p hsa-miR-27b-3p hsa-miR-28-5p hsa-miR-296-3p hsa-miR-29a-3p hsa-miR-29b-2-5p hsa-miR-29b-3p hsa-miR-29c-3p
hsa-miR-301b-3p hsa-miR-30a-3p hsa-miR-30a-5p hsa-miR-30b-5p hsa-miR-30c-5p hsa-miR-30d-5p hsa-miR-31-5p hsa-miR-32-5p hsa-miR-320a-3p hsa-miR-324-3p hsa-miR-324-5p hsa-miR-326 hsa-miR-331-3p hsa-miR-335-5p hsa-miR-339-5p hsa-miR-33a-5p hsa-miR-340-5p hsa-miR-342-3p hsa-miR-346 hsa-miR-34a-5p hsa-miR-361-5p hsa-miR-365a-3p hsa-miR-373-3p hsa-miR-374b-5p hsa-miR-375-3p
hsa-miR-378a-3p hsa-miR-421 hsa-miR-423-3p hsa-miR-423-5p hsa-miR-425-3p hsa-miR-425-5p hsa-miR-455-3p hsa-miR-484 hsa-miR-503-5p hsa-miR-504-5p hsa-miR-505-3p hsa-miR-542-5p hsa-miR-548b-3p hsa-miR-574-3p hsa-miR-590-3p hsa-miR-615-3p hsa-miR-629-5p hsa-miR-652-3p hsa-miR-671-5p hsa-miR-7-5p hsa-miR-744-5p hsa-miR-760 hsa-miR-877-3p hsa-miR-877-5p hsa-miR-9-5p
hsa-miR-92a-3p hsa-miR-92b-3p hsa-miR-93-3p hsa-miR-93-5p hsa-miR-935 hsa-miR-96-5p hsa-miR-98-5p hsa-miR-99a-5p hsa-miR-99b-3p hsa-miR-99b-5p
